Intermediate progenitor cell, Brain
Mus musculus, CellMarker 2.0

Papers: ROS Dynamics Delineate Functional States of Hippocampal Neural Stem Cells and Link to Their Activity-Dependent Exit from Quiescence. Cell stem cell 2020 (PMID 33275875) | Comprehensive analyses of RNA-seq and genome-wide data point to enrichment of neuronal cell type subsets in neuropsychiatric disorders. Molecular psychiatry 2021 (PMID 34719691)
Tissue: Brain
Condition: normal

Marker genes (1):
- Eomes (eomesodermin): experiment (PMID 34719691)
